Gene set: FEV human tf ARCHS4 coexpression
Species: Homo sapiens
Database: Enrichr library ARCHS4 TFs Coexp
Set type: genes whose expression correlates most with the named gene across public RNA-seq samples
Resource: http://amp.pharm.mssm.edu/archs4

Genes (299):
C2orf80, CXADRP2, CFC1B, RP1-101G11.2, IGSF5, RP11-640N20.6, RGPD4, ERO1B, RUNDC1, RBM11, NAA20, CBX5P1, PNMA8A, GPR61, RAD51AP1P1, SLC30A8, BEX2, BTBD10P2, CRIP2, Z83313.1, CDS2, GET1, MACROH2A2, RP11-403B2.10, AP000350.10,
ALCAM, CXorf58, NLGN3, RGS7, TUBBP6, TUBA1C, CD200, TUBB4AP1, DYNLT1, GTF2IRD1P1, ISL1, PARP1P1, TMEM14A, COX7A2P1, DNAJC12, MTUS2, HMGCLL1, PAK6, RP11-187C18.3, TRIM67, NDN, DDC, DCAF12L2, TCEAL7, CACNA2D1,
MGAT4C, FAM167A, SIGLEC16, CBX1P1, MLLT11, XKR4, MINAR1, RP5-1009N12.1, CLTCL1, SSTR1, CHCHD6, RP11-320A16.1, KLC1, PEMT, CCDC184, FGF13, SLC6A2, TSPYL4, RAB1A, BRINP3, GOT2P2, FABP5P11, CEP15, PEG3, LCORL,
SNX19P2, MIR9-1HG, GCHFR, LCA5, COX4I1P1, NEUROD1, TMEM60, ZBTB7C, ELAVL2, PCDHB11, SSTR3, CYSTM1, MAPRE2, FAP, DIRC3, AL356053.1, PCDH17, HAND2, RNASE10, TPH2, FRG2, PCSK2, RAB3B, RP11-96J15.2, KCNMB3P1,
ACTMAP, RIN2, C12orf43, RHBDD2, HMX2, PLPPR5, RP1-138B7.4, PTPRN, ATP6V1G1, STMN2, CPNE8, CBLN4, RP1-319M7.2, RRP12, DTD1, MATCAP2, RP1-232L22__B.1, RFPL3, POU2AF2, MYO5BP1, TUBB2A, LRRTM1, ANKMY2, CYB5D2, ADAM20,
KIFAP3, PNMA2, GAPDHP20, PPY2P, GALNT8, SORCS3, CST5, HCRTR2, NMBR, RP11-446E9.1, GAP43, SYT1, CDK5, AKAIN1, RADX, TERF2IP, ACTR10, TUBAP2, GALNTL6, PRCD, CNPY1, ENOX1, KLHL42, AC138645.2, ASPHD2,
MAPT, SLC41A2, KCNE1, NKX6-1, PNMA6A, XPR1, PITX3, INTS2, DOCK11P1, SCG2, CHMP5, LRFN5, PCLO, SLC16A10, RP4-809F18.1, PPY, RCAN3, SCG3, GPC5, INSM1, TCEAL5, CSRNP3, SNURF, ICA1, NECAP1,
RP11-60C6.5, ENPP7P12, TMEM59, ERLN, NGRN, STMN1, RP11-362F19.2, MON1A, RP11-37J13.1, SYNGR3, RP11-278J20.2, TDGP1, SLC18A1, HS3ST5, ARFGEF3, POM121L14P, GCH1, PALM2AKAP2, TTR, EN1, SEC11C, SCG5, RP11-138C24.2, REEP5, SCGN,
SLC10A4, NKX2-2, PAFAH1B3, CTD-2200P10.1, RP11-447H19.1, FAM110B, COX7A2L, UBE2V2, APLP1, RP11-586E1.1, POU6F2, CALB1, PTPRN2, EXOC5P1, CPE, CHODL, FAM131C, KCNA5, CELF4, CALM2, TUBA1A, RPSAP15, RP11-5P18.1, SUPT20HL1, BEX4,
SSR4, MRRFP1, KSR2, RP11-533F5.2, SYBU, ENPP7P6, RALYL, PHOX2A, SEPHS1P6, MUC22, GPR42, RP11-54C4.2, GRIP1, LRP1B, YTHDF2P1, GCG, CORO7-PAM16, ELAPOR1, NR4A2, RP11-111F5.2, DAND5, GNG3, RP11-334A14.2, PRKN, MTX2,
RP11-159H10.1, MORF4L1, FXYD2, EGFEM1P, BEX5, RP11-350O14.18, BEX1, CHGB, RAB2A, QDPR, OPCML, RP5-961K14.2, B4GAT1, QPCT, ACOT7, PRXL2C, NECAB2, CCDC157, NYAP2, MTHFD2P7, PTGFR, EGR4, RTBDN, RP11-18M17.1, RP4-614O4.11,
EN2, MINDY3, IL1RAPL2, CLBA1, STYK1, CRYBA2, TM4SF4, SPDYE12, AC104532.2, RP4-730K3.3, DDX25, TUSC3, AC007560.1, PLCXD3, RP11-73M18.2, SLC17A8, ACTL6B, PNMA6B, FBXO21, MAGED4B, GPR119, RFX6, TCEAL6, CTD-2027I19.2
